Organism: Mus musculus
Source: singleCellBase
Tissue: Brain

Markers, PMID 32637622 (1):
Rasgrf2

Cell type: Corticotropes, Brain
Papers: Molecular atlas of the adult mouse brain
